Organism: Macaca mulatta
Source: Gene Ontology annotations
Aspect: biological process
Evidence codes: IBA biological aspect of ancestor; IEA electronic annotation

Genes annotated directly (3):
- TNRC6A (trinucleotide repeat containing adaptor 6A): involved in, IBA
- TNRC6B (trinucleotide repeat containing adaptor 6B): involved in, IBA; IEA
- TNRC6C (trinucleotide repeat containing adaptor 6C): involved in, IBA; IEA

Genes annotated directly: involved in, IEA (6):
- EIF4ENIF1 (eukaryotic translation initiation factor 4E nuclear import factor 1)
- CNOT1 (CCR4-NOT transcription complex subunit 1)
- ZFP36 (ZFP36 ring finger protein)
- AGO2 (argonaute RISC catalytic component 2)
- TOB1 (transducer of ERBB2, 1)
- CPEB3 (cytoplasmic polyadenylation element binding protein 3)

GO term: positive regulation of nuclear-transcribed mRNA poly(A) tail shortening
Any process that increases the frequency, rate or extent of poly(A) tail shortening of a nuclear-transcribed mRNA. Poly(A) tail shortening is the decrease in length of the poly(A) tail of an mRNA from full length to an oligo(A) length.
Identifier: GO:0060213
Parent terms: is a regulation of nuclear-transcribed mRNA poly(A) tail shortening; is a positive regulation of mRNA catabolic process
Regulates: positively regulates nuclear-transcribed mRNA poly(A) tail shortening
